# alpha2-adrenergic receptor activity

Organism: Xenopus tropicalis
Source: Gene Ontology annotations
Aspect: molecular function
Evidence codes: IBA biological aspect of ancestor; IEA electronic annotation

Combining with epinephrine or norepinephrine to initiate a change in cell activity via activation of a G protein, with pharmacological characteristics of alpha2-adrenergic receptors; the activity involves transmitting the signal to the Gi alpha subunit of a heterotrimeric G protein.

Genes annotated directly (4):
- adra2c (adrenoceptor alpha 2C): enables, IEA; IBA
- adra2b (adrenoceptor alpha 2B): enables, IBA
- LOC100493940 (alpha-2Db adrenergic receptor): enables, IBA
- adra2a (adrenoceptor alpha 2A): enables, IEA; IBA

Identifier: GO:0004938
Synonyms: alpha2 adrenoceptor
Parent terms: is a alpha-adrenergic receptor activity
